Set: HT1376
Species: Homo sapiens
Database: Harmonizome dataset DepMap CRISPR Gene Dependency
Link: https://depmap.org/portal/cell_line/ACH-000724
Set type: cell line
Association: gene-cell line associations by sensitivity of cell line to gene knockdown
Measurement: relative cell proliferation

Genes (934):
MSGN1, MYH13, VGLL1, ERICH1, TRDN, SERPINE1, TMEM158, NLRP10, SLC22A2, HLA-DQB1, LDOC1, LMO4, HILPDA, TEKT5, HLA-DOB, CFHR2, TMEM231, DHX32, TWIST1, TPRN, SMYD1, ANO2, KIF13A, TCF19, SPINK9,
TENT5A, NFAT5, ZNF747, TBX5, RGS9BP, CNGB1, ADAMTS16, YBX2, IDUA, WTIP, MKNK1, GABBR2, GALNT13, CAVIN3, VAV3, TNNI3K, TRHDE, HOMER1, ZNF81, GRIA2, RERG, FAXC, POU4F1, CTF1, CYP2J2,
SNRPN, NUDT15, ZSCAN9, PPFIA3, SERPINA3, ZNF442, VSX1, SLAIN2, SHISA9, ZNF843, SLC25A17, P3H2, ANOS1, TMEM218, DHRS4L2, LVRN, NRXN3, REXO5, TRIM2, ZNF414, KLHL30, NIBAN3, SOX13, ERO1A, HPN,
FBXW8, RBFOX1, ARFGEF3, ADCK2, PPARG, ID4, CHML, CEP76, SMPDL3A, FAM193A, H1-0, CHIC2, CYB5R1, TBX22, PTGER4, CCR5, NDFIP2, DYRK1B, NKX3-2, CNNM3, C19orf38, OR6C74, LAMA5, PLEKHA6, PI15,
RHOBTB3, HS6ST3, CCDC71L, FLT1, ZNF491, SSTR5, POU5F2, TCIM, IRS4, FXYD2, TAPBPL, COQ9, ZNF579, FGA, ENTREP2, MUC4, F8, ZNF780B, RNF135, GPC1, TBC1D24, PLXDC1, CPNE6, DEFB110, RXFP3,
C10orf90, FOS, CCR10, MOB2, MMRN1, MYO1F, CIBAR2, RHBDD3, DISP3, PPT2, PLA2G2F, DMRT1, SYDE1, TMEM178A, IL1RAPL2, CST5, LGI3, ARID1B, TMEM25, TXNDC5, CDH9, REXO4, KCTD15, THEM6, ZNF134,
LANCL3, GRAP2, RAB15, SUSD1, PRPS1L1, SRGAP3, PKIB, TUBA8, RPUSD1, SLC25A43, B3GALT1, AQP6, RNF217, NLGN4X, SSUH2, CCDC50, C17orf75, LYPD6B, FOXG1, CCDC182, RERGL, ABCB4, LRRC17, SYN3, ZXDB,
NKG7, VPREB3, ATF1, GPR18, CD109, FEZF1, CNPY1, PIPOX, GRPEL2, CARD9, AEBP1, TRARG1, ATF6B, DNAJB14, RBP4, POU3F1, CDH22, TMEM170B, MAGEB18, MFHAS1, OR5I1, OR4K17, PURA, RAD21L1, CLDN19,
TMEM151A, PDPN, OLIG2, FKBP11, FEZ2, ITPKC, TDRD3, GALR2, LRRC63, PMM1, PID1, UBASH3A, SBF2, XTBD1, GLUD1, LRRC61, GSTA5, RAB5B, TNKS2, KBTBD6, PIRT, MTARC2, FBXL17, OR2J3, BMP6,
ALOX5AP, HOXA9, ZDHHC20, CLC, RNF112, INO80E, MYF6, PLA2G2E, CSRP3, AGPAT2, RASGRF1, PURB, ZNF768, CST3, AKAP8L, EYS, DYNAP, CDSN, SLC36A1, ZSCAN32, PRKD2, ACHE, SPNS2, SLC31A2, PCDHGB7,
GRIN3B, ABHD1, NLRP4, PF4V1, NEU3, ONECUT3, LONRF3, KRTAP1-5, ZBED3, GREM2, NID1, BNIP3, C5orf15, L3MBTL1, DUSP3, TMEM186, PRMT6, LRP1B, PPIL6, MAP3K21, KRTAP3-2, LOXL1, CYP4A22, CDH1, IFI6,
LRATD2, PPP1R14A, CCDC61, OR2A25, SCGB3A1, IRAK3, LYRM2, RABGAP1, TCL1A, ZIC1, GLB1, TREX2, LIPI, BTN3A1, KMT5C, TNFSF18, SEPTIN10, DTHD1, ZNF568, MARCKS, TEAD3, SYDE2, ADAMTS5, SLFNL1, TMEM94,
C12orf42, SERPINB6, ENKD1, LCA5, RAB39A, DNAJC1, HSF5, ZNF552, AIG1, MOK, ST6GALNAC5, ACP5, CATSPER2, ZNF701, KRTAP29-1, GDF10, TPM4, CBX6, PCDHGB4, PLA2G5, MARK1, LRRC73, MAP7, CUL9, TBX1,
CDKAL1, OXTR, SRMS, CNOT6L, TMPPE, LUM, SMIM10, INSIG1, RPS6KA3, DBNDD2, DCT, PABPC4, DCAF10, COLEC11, KBTBD3, OR2J2, PRKCB, RAB43, VRTN, DLG4, ITPR3, ARPC5L, SHC3, ATG4D, GRK2,
SGPP1, OR5M11, ALKBH6, ARHGAP31, NKX3-1, DNAH1, APOBEC3B, GPATCH3, SIGLEC6, CHPT1, UCN3, DUSP9, FGD4, LGSN, C11orf71, MAF, LRP6, HSD17B11, RYR2, RITA1, LAPTM4A, ARRDC2, H1-1, FOXE1, AGTR1,
IFNL1, QPCTL, NOMO1, KCNMB2, KIF1B, UBA7, IER2, SLC27A2, CDK5R2, STIM2, FGFBP1, ATXN1, FOXN4, PAFAH2, PPFIBP1, CLEC14A, C18orf63, GLI4, GNPAT, ITGB6, OR5A2, AKR1E2, POU3F4, LAMTOR1, CASKIN2,
MSMB, CYP2D6, MACF1, HS6ST2, ZNRD2, CDKN2A, TMEM176B, CACNG4, OXLD1, HERC3, F3, H1-8, CYREN, IER3, CCDC30, MUC21, CRH, C2orf72, LY6K, HSD17B3, PPARD, TIAM1, CEP290, HLA-DQA1, RFLNA,
ADIG, H3C10, MCAM, CD276, OOSP2, SIVA1, NWD1, TRIM9, ART4, ATF3, CAMK2G, DNAJC5G, PRND, ETNPPL, PON3, OR2B6, TMEM121B, TIGD4, GGN, LRRN4, KRTAP1-1, ZNF235, LRRN4CL, TMCC3, H4C13,
MICB, SLIT1, FAM76B, FAM24A, CA14, MAGEE2, ZNF385D, GPR150, GYPE, NFKBID, H3C7, C12orf60, OCEL1, UCK2, MSX2, SLC16A4, PSORS1C1, FRMD4A, PALLD, NPC1L1, RNF144A, PCDH19, OIT3, TMEM139, PGRMC1,
CORO2A, ZNF346, ANPEP, CITED4, CTNNAL1, ZFPM1, GPX1, CMTM8, MAG, GLP2R, TDRD5, SIGMAR1, LAYN, PFKP, XAGE3, TECPR2, ZZZ3, NSG1, SFXN1, CEACAM3, TCAF1, HYI, LGALS14, FZD8, PTPRT,
PTPRF, FBXO45, FAM43B, UBE2QL1, GALNT7, ZNF44, SLC35E4, OR51A4, ZNF687, BICDL1, GGH, SLC46A3, ART3, CIMIP1, CLDN25, FRMPD2, NLRP14, MXRA8, GATA3, LRAT, OSCP1, TAS2R16, EFHC1, UBAP2, VPS13B,
LBX1, CDH24, KRT74, CAPSL, USP53, C6orf15, PNPLA7, REM2, ARHGAP27, REPIN1, TRIM62, VWCE, WWP2, TCL1B, KATNAL2, EGLN3, LPL, TNIP3, ZNF728, EVI2B, COLQ, ANAPC7, PCGF6, MMEL1, SMO,
TIE1, RAB5A, PLXDC2, TMED5, PAQR3, GNG8, GIGYF2, FGF9, CD69, RGCC, CLPTM1L, TBC1D12, ARHGAP8, FAM219B, PLCH2, SHISA4, FOXC1, CHCHD6, ACTRT1, ULBP3, SKOR2, GCSAM, CTSL, PDZD4, GPR22,
MT1X, H2AC25, OR7G2, PAK2, KIFC2, BLZF1, ARHGAP23, PIP4K2C, BPIFB4, OR2C1, ANKRD10, PRKACG, COTL1, HPGD, EPB41L4B, RTCA, ZSCAN20, NKX6-2, GNPDA1, EFCAB6, ST6GALNAC6, ZNF417, FERD3L, NLGN2, HLA-G,
HS3ST3B1, PI16, GSTM3, DTWD2, ALG12, WNT6, TNS4, AREG, PCK2, ANKMY2, DHRS2, ZNF165, DAZL, MLH3, STUM, SHISAL2B, PCDHGC3, RBM34, TNFSF9, STK3, ACTR3C, SDCBP2, FAM217A, MAPK15, L3HYPDH,
RGS12, MVP, METTL13, MBD3L1, REX1BD, STAC3, ELFN2, DOC2A, MATK, CYBRD1, ARL4D, CHRM3, FAM185A, IL34, LRP1, ZXDC, PPM1J, CNTF, PRR32, C16orf46, NR2C2, DPEP3, TRIM26, CLU, PIERCE1,
TNNC1, MB21D2, RTL3, GSTA2, PIANP, SLC12A3, CACFD1, PNPLA1, LYPD6, SERTM1, PSPC1, HOXA4, BAG3, STAB2, HAAO, DNAJC30, KRTAP23-1, DSCAM, C6orf120, ZNRF3, LRRC74A, BOD1, SLC9C1, B9D2, MYB,
ZNF816, PHKG2, SFN, PRKACB, SV2B, UBTD2, PFN2, RIMKLA, KHDRBS1, PTPN5, ZNF750, TTC29, VOPP1, VWDE, LRRC71, FOXL1, NUDT19, KIF1A, DAZAP2, PROSER2, GAS1, VAMP3, MICAL3, SOSTDC1, FNDC11,
RDH14, MON1B, FEM1B, UGT8, CNNM2, THBS1, IFRD2, CD36, PRSS38, BEAN1, EGFR, TDO2, TCEAL8, ENTR1, ZNF181, RNF44, FOXD3, TTBK2, ASCC1, CPA4, MT1F, SDC2, ELAPOR2, RSAD1, TDRD7,
CCDC171, PODNL1, CMKLR1, VAX2, OR2A12, GPATCH2L, ENTPD8, SERPIND1, IGFLR1, DHRS4, NUDT9, FRMPD4, BEST3, SLC35B3, ARFIP2, TKFC, SDS, SLCO1A2, TSPYL1, SIRT7, HES1, TRIM17, H1-2, PCNX3, PSRC1,
SOX4, CDRT15, CRTC2, ZCCHC10, VANGL1, CYP11B2, INTU, RAB21, ADGRB1, S100A12, CD28, ZKSCAN4, RIMS2, TMPRSS3, INS, TMEM167B, PRKACA, CBY3, NEK9, PRKCH, DEPDC1B, STEAP1, HAP1, GLS2, P3H1,
PLGRKT, ELMOD1, ILKAP, IFNAR1, ACSBG1, NPTXR, TTLL9, PCYOX1, BRSK2, LIN9, MBD4, GABRA4, CIAO2A, MAPK3, DNAJC5B, NR4A3, CRELD1, TGFB1I1, ADGRA2, CNTNAP5, SLC1A2, CCDC149, CST8, SEMA5A, ZNF660,
IRS2, TRIB2, UGGT2, RIN1, MPL, LTB4R, DYNC2H1, SLC39A14, ARG1, MTNR1A, EPN2, KCNU1, GJA5, CIDEB, FASLG, TKTL2, CACNA2D3, CREG2, CYP2A7, SUSD5, REC8, EFCAB11, ARHGAP36, VSIG8, TM6SF2,
H2BC10, ZDHHC3, NR0B1, ZNF251, TBCCD1, ACKR3, PPP1R42, FAM47C, CLRN3, FMO3, CFAP90, KIF26B, HOXC8, HAGH, ODF1, WIF1, TLR3, TNRC6B, QRICH1, ARL13B, DNM3, PUDP, HSPB1, CCDC177, KCNK6,
SMOC1, TMEM244, SLC4A1AP, ACBD3, KRTAP4-8, KCNQ1, DMRT3, EIF5B, ELOVL7, UST, CCL11, INPP5A, KLF2, RALGAPA2, TMEM9, RHOB, GPR62, L3MBTL4, ZNRF4, SGMS2, GMNC, OPCML, PCDH10, HERPUD1, BAIAP3,
KRTAP19-5, TGFB2, RNF215, RXRA, USP26, EZR, PTPRK, NR1H4, PLAC9, DIPK1C, OR10A5, RCAN3, MICAL2, SSR3, DNAAF9, TRIM45, BATF2, SDHAF1, VPS36, ANKRD33B, NAGS, GPR27, IFT70A, PTMS, SACK1D,
CCNP, ABCA5, KIF15, B2M, UNC5CL, SLIT2, YAP1, ATG16L1, LARGE1, MEIOC, RNF26, TDP1, MGAT5, TGFBR3L, TMBIM4, KRTAP4-3, SYNGR2, TEX11, GXYLT2, OCA2, GSTO2, IRX1, OR1I1, TRMO, RNF114,
HTRA1, GSC2, ACTN1, VSTM2B, FFAR2, CEACAM1, HSBP1L1, PGM2, ENPP6
